# serine protease inhibitor complex

Organism: Canis lupus familiaris
Source: Gene Ontology annotations
Aspect: cellular component
Evidence codes: IEA electronic annotation

A heterodimeric protein complex that contains a serine protease inhibitor and a protease; formation of the complex inhibits serine protease activity.

Genes annotated directly (2):
- SERPINB6 (serpin family B member 6): part of, IEA
- SERPINE1 (serpin family E member 1): part of, IEA

Further genes annotated to more specific terms (1):
- SERPINA5 (serpin family A member 5)

Identifier: GO:0097180
Synonyms: serine-type endopeptidase inhibitor complex; serpin complex
Parent terms: is a protease inhibitor complex
Child terms with annotated genes: protein C inhibitor-TMPRSS7 complex (1); protein C inhibitor-TMPRSS11E complex (1); protein C inhibitor-PLAT complex (1); protein C inhibitor-PLAU complex (1); protein C inhibitor-thrombin complex (1); protein C inhibitor-KLK3 complex (1); protein C inhibitor-plasma kallikrein complex (1); protein C inhibitor-coagulation factor V complex (1); protein C inhibitor-coagulation factor Xa complex (1); protein C inhibitor-coagulation factor XI complex (1)
